# midbrain (part 4 of 5)

Organism: Danio rerio
Source: Alliance of Genome Resources curated wild-type expression
Aspect: zebrafish anatomy
Further genes annotated only to more specific terms: 1010

The brain region between the forebrain anteriorly and the hindbrain posteriorly, including the tectum dorsally and the midbrain tegmentum ventrally.

Genes expressed here, continued:
- rrp36: (Segmentation:14-19 somites, RNA in situ)
- id:ibd3148: (Pharyngula:Prim-5, RNA in situ)
- loxa: (Hatching:Long-pec, RNA in situ) PMID:18467084
- nlgn2a: (Hatching:Long-pec, RNA in situ) PMID:20034102
- fsta: (Segmentation:20-25 somites, RNA in situ); (Hatching:Long-pec, RNA in situ); 7 more
- rrp1: (Segmentation:14-19 somites, RNA in situ)
- id:ibd2908 (id:ibd2908): (Pharyngula:Prim-5, RNA in situ)
- mt-atp8: (Segmentation:14-19 somites, RNA in situ)
- foxa: (Segmentation:20-25 somites, RNA in situ) PMID:15647323
- sb:eu383: (Segmentation:14-19 somites, RNA in situ)
- arhgap29b: (Pharyngula:Prim-5, RNA in situ); (Segmentation:26+ somites, RNA in situ); 1 more
- setd6: (Segmentation:14-19 somites, RNA in situ)
- trim71: (Segmentation:20-25 somites, RNA in situ); (Pharyngula:Prim-5, RNA in situ); 1 more
- rps2: (Larval:Day 5, RNA in situ); (Pharyngula:Prim-25, RNA in situ); 2 more
- mapk7: (Pharyngula:Prim-5, RNA in situ) PMID:37256363
- pax2a: (Segmentation:10-13 somites, immunohistochemistry) PMID:1361000; (Segmentation:14-19 somites, RNA in situ) PMID:17164423; 23 more
- odad4: (Pharyngula:Prim-15, RNA in situ); (Pharyngula:Prim-5, RNA in situ); 6 more
- atp5mc1: (Pharyngula:High-pec, RNA in situ); (Pharyngula:Prim-15, RNA in situ); 5 more
- cul4a: (Hatching:Long-pec, RNA in situ) PMID:20223979
- tnfrsf1a (tumor necrosis factor receptor superfamily, member 1a): (Hatching:Long-pec, RNA in situ) PMID:16888647
- pes1: (Hatching:Long-pec, RNA in situ) PMID:24198278; (Segmentation:14-19 somites, RNA in situ)
- celsr2: (Segmentation:14-19 somites, RNA in situ) PMID:35213071; (Segmentation:26+ somites, RNA in situ) PMID:35213071
- dao.2: (Pharyngula:Prim-15, RNA in situ)
- sema6d: (Hatching:Long-pec, RNA in situ) PMID:22330030; (Pharyngula:Prim-5, RNA in situ) PMID:22330030
- tcf12: (Pharyngula:Prim-5, RNA in situ) PMID:31188878; (Segmentation:14-19 somites, RNA in situ); 2 more
- fgf3: (Segmentation:14-19 somites, RNA in situ); (Pharyngula:Prim-5, RNA in situ)
- vwc2: (Pharyngula:Prim-25, RNA in situ) PMID:19852960; (Pharyngula:Prim-5, RNA in situ) PMID:28448525
- brinp3a.1: (Larval:Protruding-mouth, RNA in situ) PMID:25981450; (Hatching:Long-pec, RNA in situ) PMID:25981450
- nop58: (Pharyngula:Prim-5, RNA in situ); (Segmentation:26+ somites, RNA in situ); 2 more
- ahctf1: (Pharyngula:Prim-5, RNA in situ) PMID:18974873; (Pharyngula:Prim-5, RNA in situ) PMID:19073184
- kank1a: (Pharyngula:Prim-5, RNA in situ) PMID:27292017
- glulb: (Larval:Protruding-mouth, RNA in situ) PMID:30199544; (Larval:Day 5, RNA in situ) PMID:30199544; 4 more
- loxl2a: (Pharyngula:Prim-5, RNA in situ) PMID:25959397
- gja1b: (Hatching:Long-pec, RNA in situ) PMID:15895415
- s1pr2: (Hatching:Long-pec, RNA in situ) PMID:24176858
- rgmd (RGM domain family, member D): (Segmentation:14-19 somites, RNA in situ)
- pcna: (Hatching:Long-pec, RNA in situ) PMID:32703943; (Larval:Day 4, immunohistochemistry) PMID:24198278; 3 more
- znf488: (Hatching:Long-pec, RNA in situ); (Pharyngula:High-pec, RNA in situ)
- stmn1b: (Larval:Protruding-mouth, RNA in situ) PMID:19166982; (Hatching:Long-pec, RNA in situ) PMID:19166982
- tomm40l: (Segmentation:20-25 somites, RNA in situ); (Pharyngula:Prim-25, RNA in situ); 5 more
- pck1: (Segmentation:26+ somites, RNA in situ); (Segmentation:20-25 somites, RNA in situ); 1 more
- dre-mir-731: (Hatching:Long-pec, RNA in situ) PMID:26265472; (Segmentation:20-25 somites, RNA in situ) PMID:26265472; 1 more
- cnr1: (Hatching:Long-pec, RNA in situ) PMID:22700585; (Hatching:Long-pec, RNA in situ) PMID:18378465; 2 more
- gabra6a: (Larval:Day 5, RNA in situ) PMID:33737538
- dachd: (Pharyngula:Prim-25, RNA in situ); (Pharyngula:Prim-15, RNA in situ); 2 more
- st8sia2: (Segmentation:26+ somites, RNA in situ); (Segmentation:20-25 somites, RNA in situ); 6 more
- mars1: (Pharyngula:Prim-5, RNA in situ)
- lat: (Larval:Day 5, RNA in situ) PMID:28965845; (Larval:Day 4, RNA in situ) PMID:28965845
- mpz: (Segmentation:14-19 somites, RNA in situ); (Larval:Day 5, RNA in situ) PMID:41097006; 7 more
- ccdc40: (Pharyngula:Prim-15, RNA in situ); (Segmentation:20-25 somites, RNA in situ); 5 more
- otpa: (Segmentation:14-19 somites, RNA in situ) PMID:21148001
- cux2a: (Segmentation:20-25 somites, RNA in situ); (Segmentation:26+ somites, RNA in situ); 2 more
- mibp2: (Segmentation:14-19 somites, RNA in situ)
- adam12b: (Larval:Protruding-mouth, RNA in situ) PMID:27185351
- her12: (Pharyngula:Prim-5, RNA in situ); (Segmentation:20-25 somites, RNA in situ); 4 more
- ppp3r1b (protein phosphatase 3 (formerly 2B), regulatory s1ubunit B, alpha isoform, b): (Hatching:Long-pec, RNA in situ) PMID:20652955; (Pharyngula:Prim-5, RNA in situ) PMID:20652955
- tshz2: (Hatching:Long-pec, RNA in situ) PMID:20108322; (Pharyngula:Prim-25, RNA in situ) PMID:20108322
- smtnl2: (Pharyngula:High-pec, RNA in situ); (Hatching:Long-pec, RNA in situ)
- dlst: (Segmentation:14-19 somites, RNA in situ)
- ctcf: (Pharyngula:Prim-5, RNA in situ) PMID:16647825
- mid1ip1l: (Larval:Day 5, RNA in situ)
- mcm4: (Hatching:Long-pec, RNA in situ)
- aldh7a1: (Segmentation:14-19 somites, RNA in situ)
- pax6b: (Pharyngula:High-pec, RNA in situ); (Hatching:Long-pec, RNA in situ)
- cyc1: (Segmentation:14-19 somites, RNA in situ)
- ctslb: (Hatching:Long-pec, RNA-seq) PMID:41650465
- im:7136258 (im:7136258): (Pharyngula:Prim-5, RNA in situ); (Segmentation:26+ somites, RNA in situ); 1 more
- msx1a: (Segmentation:20-25 somites, RNA in situ); (Pharyngula:Prim-5, RNA in situ); 4 more
- ywhabl: (Segmentation:14-19 somites, RNA in situ) PMID:17127101
- pink1: (Adult, RT-PCR) PMID:20600915
- mast1b: (Pharyngula:Prim-5, RNA in situ)
- slc52a3-2b: (Segmentation:14-19 somites, RNA in situ)
- rbmx: (Hatching:Long-pec, RNA in situ) PMID:15895365; (Pharyngula:Prim-5, RNA in situ) PMID:15895365; 2 more
- mag: (Larval:Day 5, RNA in situ) PMID:41097006; (Larval:Day 5, RNA in situ) PMID:34831364; 1 more
- dcc: (Pharyngula:Prim-5, RNA in situ) PMID:11677060; (Segmentation:14-19 somites, RNA in situ) PMID:11677060; 2 more
- dre-mir-15b: (Larval:Protruding-mouth, RNA in situ) PMID:27471470
- camk2g1: (Hatching:Long-pec, RNA in situ) PMID:17103413; (Larval:Protruding-mouth, RNA in situ) PMID:17103413
- cdc25b: (Segmentation:14-19 somites, RNA in situ); (Segmentation:14-19 somites, RNA in situ) PMID:17969147; 5 more
- id4: (Segmentation:26+ somites, RNA in situ); (Pharyngula:Prim-15, RNA in situ); 5 more
- cdh10a: (Hatching:Long-pec, RNA in situ) PMID:16488669
- ak3: (Pharyngula:Prim-5, RNA in situ)
- gstm.1: (Segmentation:14-19 somites, RNA in situ)
- oxa1l: (Segmentation:26+ somites, RNA in situ); (Segmentation:20-25 somites, RNA in situ); 2 more
- casp21 (caspase 21, apoptosis-related cysteine peptidase): (Larval:Day 4, RNA in situ) PMID:29791492
- homeza: (Segmentation:14-19 somites, RNA in situ); (Pharyngula:Prim-5, RNA in situ) PMID:38850245
- ucp1: (Adult, RNA in situ) PMID:21464954
- tshz3b: (Segmentation:14-19 somites, RNA in situ) PMID:21714061; (Hatching:Long-pec, RNA in situ) PMID:20108322; 2 more
- prkcz: (Hatching:Long-pec, immunohistochemistry) PMID:24198278
- eif2b5: (Pharyngula:Prim-15, RNA in situ); (Hatching:Long-pec, RNA in situ); 6 more
- fgf8a (fibroblast growth factor 8a): (Segmentation:20-25 somites, RNA in situ); (Pharyngula:Prim-25, RNA in situ); 4 more
- nlgn2b: (Larval:Day 5, RNA in situ) PMID:20034102; (Larval:Protruding-mouth, RNA in situ) PMID:20034102
- foxj1b (forkhead box J1b): (Larval:Day 4, RNA in situ) PMID:34610312
- kctd13: (Larval:Day 5, RNA in situ) PMID:22596160; (Larval:Day 4, RNA in situ) PMID:22596160; 3 more
- satb1a: (Pharyngula:High-pec, RNA in situ); (Hatching:Long-pec, RNA in situ)
- rpia: (Segmentation:26+ somites, RNA in situ); (Segmentation:20-25 somites, RNA in situ); 2 more
- drd2b (dopamine receptor D2b): (Pharyngula:Prim-5, RNA in situ) PMID:23285158
- chrna6: (Hatching:Long-pec, RNA in situ) PMID:19301390; (Larval:Protruding-mouth, RNA in situ) PMID:19301390; 1 more
- sema3fa: (Pharyngula:Prim-5, RNA in situ) PMID:37283310
- atp2b1a: (Segmentation:26+ somites, RNA in situ); (Pharyngula:Prim-5, RNA in situ); 1 more
- ivns1abpb: (Pharyngula:Prim-5, RNA in situ) PMID:38850245
- mef2ca: (Pharyngula:Prim-5, RNA in situ) PMID:20652955
- clybl: (Pharyngula:Prim-15, RNA in situ); (Pharyngula:High-pec, RNA in situ); 5 more
- cntn2: (Hatching:Long-pec, RNA in situ); (Pharyngula:Prim-15, RNA in situ); 3 more
- bhlhe22: (Segmentation:20-25 somites, RNA in situ); (Segmentation:26+ somites, RNA in situ); 1 more
- kank1b: (Pharyngula:Prim-5, RNA in situ) PMID:27292017; (Hatching:Long-pec, RNA in situ) PMID:27292017
- gsx1: (Pharyngula:Prim-15, RNA in situ) PMID:15533825; (Pharyngula:Prim-15, RNA in situ) PMID:36184733; 3 more
- spock3: (Segmentation:14-19 somites, RNA in situ)
- dmbx1b: (Segmentation:14-19 somites, RNA in situ); (Segmentation:26+ somites, RNA in situ); 7 more
- gapdhs: (Segmentation:26+ somites, RNA in situ); (Pharyngula:High-pec, RNA in situ); 3 more
- dmbx1a: (Segmentation:20-25 somites, RNA in situ) PMID:16611693; (Pharyngula:Prim-5, RNA in situ) PMID:40088134; 4 more
- gulp1a: (Pharyngula:Prim-5, RNA in situ); (Segmentation:20-25 somites, RNA in situ); 1 more
- vgll4a: (Pharyngula:Prim-5, RNA in situ) PMID:29454044
- plekhh1: (Pharyngula:Prim-5, RNA in situ); (Segmentation:20-25 somites, RNA in situ); 3 more
- ldhba: (Segmentation:14-19 somites, RNA in situ)
- rtn1a: (Segmentation:14-19 somites, RNA in situ)
- kcnj10a: (Hatching:Long-pec, RNA in situ) PMID:23471908; (Larval:Day 5, RNA in situ) PMID:23471908
- lrp5: (Pharyngula:Prim-15, RNA in situ) PMID:28677207; (Larval:Protruding-mouth, RNA in situ) PMID:28677207; 2 more
- cyp2p10: (Segmentation:26+ somites, RNA in situ); (Segmentation:20-25 somites, RNA in situ); 1 more
- zhx3a: (Segmentation:14-19 somites, RNA in situ)
- foxb1a: (Segmentation:20-25 somites, RNA in situ); (Hatching:Long-pec, RNA in situ) PMID:20860823; 8 more
- adkb: (Segmentation:20-25 somites, RNA in situ); (Segmentation:26+ somites, RNA in situ); 2 more
- kmt2a: (Pharyngula:Prim-5, RNA in situ) PMID:25284327
- bmpr1ba: (Segmentation:14-19 somites, RNA in situ) PMID:25058015; (Segmentation:14-19 somites, RNA in situ); 3 more
- sb:cb774: (Pharyngula:High-pec, RNA in situ); (Hatching:Long-pec, RNA in situ)
- pou4f1: (Pharyngula:Prim-15, RNA in situ) PMID:17507550; (Pharyngula:Prim-25, RNA in situ) PMID:17507550
- rab3c: (Segmentation:14-19 somites, RNA in situ); (Pharyngula:Prim-5, RNA in situ) PMID:18055165
- adarb1b: (Pharyngula:Prim-5, RNA in situ)
- ndufb10: (Segmentation:14-19 somites, RNA in situ)
- igfbp3: (Pharyngula:Prim-25, RNA in situ)
- unc45a: (Pharyngula:Prim-5, RNA in situ) PMID:18462713; (Pharyngula:High-pec, RNA in situ) PMID:18462713
- rac3a: (Pharyngula:Prim-15, RNA in situ); (Segmentation:26+ somites, RNA in situ); 3 more
- sncb: (Hatching:Long-pec, RNA in situ) PMID:29344929
- got2b: (Segmentation:14-19 somites, RNA in situ)
- cnrip1a (cannabinoid receptor interacting protein 1a): (Juvenile:Days 30-44, RNA in situ) PMID:36553541; (Larval:Day 5, RNA in situ) PMID:36553541
- fus: (Larval:Day 4, RNA in situ) PMID:30165106; (Larval:Protruding-mouth, RNA in situ) PMID:30165106; 1 more
- slc16a2: (Pharyngula:Prim-5, RNA in situ) PMID:23161551
- pdlim3b: (Hatching:Long-pec, RNA in situ) PMID:17045553
- aggf1: (Pharyngula:Prim-5, RNA in situ) PMID:23197652
- bcl2l1: (Hatching:Long-pec, RNA in situ) PMID:22537491
- galnt17 (polypeptide N-acetylgalactosaminyltransferase 17): (Pharyngula:Prim-5, RNA in situ) PMID:25026003
- surf6: (Segmentation:14-19 somites, RNA in situ)
- sim1b: (Pharyngula:Prim-5, RNA in situ) PMID:19234064; (Hatching:Long-pec, RNA in situ) PMID:19234064
- zgc:92360: (Larval:Protruding-mouth, RNA in situ) PMID:40088134; (Pharyngula:Prim-15, RNA in situ) PMID:40088134; 1 more
- lpla: (Segmentation:20-25 somites, RNA in situ); (Segmentation:26+ somites, RNA in situ); 1 more
- znf644a: (Pharyngula:Prim-5, RNA in situ) PMID:27546533
- slc1a2b: (Larval:Protruding-mouth, RNA in situ) PMID:30995231
- actn1: (Pharyngula:Prim-5, RNA in situ) PMID:22253474
- rspo3: (Pharyngula:Prim-5, RNA in situ) PMID:33712657; (Pharyngula:Prim-5, RNA in situ) PMID:24918770; 9 more
- hnrnpa1a: (Larval:Protruding-mouth, RNA in situ) PMID:30165106; (Larval:Day 4, RNA in situ) PMID:30165106
- ebf1a: (Pharyngula:Prim-25, RNA in situ); (Pharyngula:High-pec, RNA in situ); 2 more
- prmt8b: (Larval:Day 4, RNA in situ) PMID:23554853
- gabrd: (Larval:Day 5, RNA in situ) PMID:33737538
- nrg3b: (Larval:Day 5, RNA in situ) PMID:41822750
- ascl1b: (Pharyngula:Prim-5, RNA in situ) PMID:7813774; (Pharyngula:Prim-15, RNA in situ) PMID:7813774; 4 more
- irx6a: (Pharyngula:Prim-15, RNA in situ) PMID:21556064; (Pharyngula:Prim-5, RNA in situ) PMID:21556064; 4 more
- gper1 (G protein-coupled estrogen receptor 1): (Pharyngula:Prim-25, RNA in situ) PMID:23583372; (Pharyngula:Prim-5, RNA in situ) PMID:23583372
- ap1g2: (Pharyngula:Prim-5, RNA in situ) PMID:28372831
- efnb3b: (Segmentation:26+ somites, RNA in situ); (Pharyngula:Prim-25, RNA in situ); 4 more
- dpysl3: (Segmentation:14-19 somites, RNA in situ) PMID:15922676
- tjp1b: (Larval:Day 4, RNA in situ) PMID:17632043
- ppp3ccb: (Pharyngula:Prim-5, RNA in situ) PMID:20652955
- uchl1: (Pharyngula:High-pec, RNA in situ); (Hatching:Long-pec, RNA in situ); 2 more
- sulf2b: (Segmentation:20-25 somites, RNA in situ) PMID:20981828
- notch1a: (Pharyngula:Prim-5, RNA in situ) PMID:29276941
- zp2.6: (Segmentation:14-19 somites, RNA in situ)
- gli1: (Pharyngula:Prim-15, RNA in situ) PMID:12620981; (Pharyngula:Prim-25, RNA in situ) PMID:12620981; 4 more
- twist1b: (Segmentation:20-25 somites, RNA in situ) PMID:17567594; (Segmentation:10-13 somites, RNA in situ) PMID:17685477
- lgi1a: (Pharyngula:Prim-5, RNA in situ) PMID:16014869
- greb1l: (Pharyngula:Prim-5, RNA in situ) PMID:16888327
- en2a: (Segmentation:5-9 somites, RNA in situ) PMID:25150888; (Pharyngula:Prim-5, RNA in situ) PMID:23789101; 2 more
- syt5a: (Pharyngula:Prim-25, RNA in situ); (Pharyngula:Prim-15, RNA in situ)
- efna3b: (Pharyngula:Prim-5, RNA in situ); (Pharyngula:Prim-25, RNA in situ); 3 more
- naa15b: (Pharyngula:Prim-5, RNA in situ) PMID:30502388; (Segmentation:14-19 somites, RNA in situ) PMID:30502388
- galnt18a: (Hatching:Long-pec, RNA in situ) PMID:25026003
- kcnj21: (Larval:Protruding-mouth, RNA in situ) PMID:34558132
- grk3: (Pharyngula:Prim-5, RNA in situ) PMID:19502428
- prmt7: (Pharyngula:Prim-5, RNA in situ) PMID:26186943
- numb: (Pharyngula:Prim-5, RNA in situ) PMID:16493689
- lratd1 (LRAT domain containing 1): (Pharyngula:Prim-15, RNA in situ); (Pharyngula:Prim-25, RNA in situ); 1 more
- lum (lumican): (Hatching:Long-pec, RNA in situ) PMID:20551313
- ywhag1: (Hatching:Long-pec, RNA in situ); (Pharyngula:High-pec, RNA in situ); 1 more
- lhx9: (Pharyngula:Prim-25, RNA in situ) PMID:33579692; (Hatching:Long-pec, RNA in situ) PMID:33579692; 5 more
- pitx1: (Pharyngula:High-pec, RNA in situ) PMID:18486365; (Hatching:Long-pec, RNA in situ) PMID:18486365; 7 more
- zdhhc16a: (Pharyngula:Prim-5, RNA in situ) PMID:26663717
- irf2bp2a: (Segmentation:20-25 somites, RNA in situ); (Segmentation:14-19 somites, RNA in situ); 2 more
- tenm1: (Larval:Day 4, RNA in situ) PMID:34388204; (Larval:Day 4, RNA in situ) PMID:30914911; 5 more
- rfc5: (Hatching:Long-pec, RNA in situ) PMID:39368701
- cldn3c: (Pharyngula:Prim-25, RNA in situ)
- nlgn3a: (Larval:Day 5, RNA in situ) PMID:20034102
- dync2li1: (Segmentation:14-19 somites, RNA in situ)
- ngfb: (Segmentation:14-19 somites, RNA in situ)
- kiss1: (Adult, RT-PCR) PMID:18509165
- mtor: (Larval:Day 6, RNA in situ) PMID:26637167
- abcc8: (Pharyngula:High-pec, RNA in situ) PMID:16317080
- rpl7l1: (Segmentation:14-19 somites, RNA in situ)
- gabrb1: (Larval:Day 5, RNA in situ) PMID:33737538
- sema3d: (Pharyngula:Prim-25, RNA in situ)
- irs1: (Pharyngula:Prim-5, RNA in situ) PMID:29390112
- dmrta2: (Pharyngula:Prim-5, RNA in situ) PMID:25489906
- dnajb13: (Pharyngula:High-pec, RNA in situ); (Hatching:Long-pec, RNA in situ)
- septin10: (Hatching:Long-pec, RNA in situ) PMID:39672481; (Larval:Protruding-mouth, RNA in situ) PMID:39672481; 1 more
- sh2b2: (Pharyngula:Prim-5, RNA in situ) PMID:40915553; (Larval:Day 4, RNA in situ) PMID:40915553; 3 more
- pdlim4: (Hatching:Long-pec, RNA in situ) PMID:17045553
- nbeaa: (Segmentation:14-19 somites, RNA in situ)
- prnprs3: (Hatching:Long-pec, RNA in situ) PMID:15654888; (Larval:Days 7-13, RNA in situ) PMID:15654888
- tbc1d10ab: (Larval:Day 5, RNA in situ) PMID:34843939; (Larval:Protruding-mouth, RNA in situ) PMID:34843939; 3 more
- exosc6: (Segmentation:14-19 somites, RNA in situ)
- sst1.1: (Larval:Protruding-mouth, RNA in situ) PMID:19234064; (Larval:Protruding-mouth, RNA in situ) PMID:24073233
- nr6a1a: (Segmentation:14-19 somites, RNA in situ) PMID:41733738; (Pharyngula:Prim-5, RNA in situ) PMID:41733738
- mbnl2: (Segmentation:14-19 somites, RNA in situ) PMID:21303839
- im:7160566: (Segmentation:20-25 somites, RNA in situ); (Pharyngula:Prim-15, RNA in situ); 5 more
- pknox1.2 (pbx/knotted 1 homeobox 1.2): (Pharyngula:Prim-5, RNA in situ) PMID:20423710
- eef2l2: (Pharyngula:High-pec, RNA in situ); (Hatching:Long-pec, RNA in situ)
- daw1 (dynein assembly factor with WD repeats 1): (Segmentation:20-25 somites, RNA in situ); (Segmentation:26+ somites, RNA in situ); 1 more
- klf6a: (Pharyngula:High-pec, RNA in situ); (Hatching:Long-pec, RNA in situ)
- mctp2a: (Pharyngula:Prim-5, RNA in situ) PMID:32001375
- lrrc3b: (Hatching:Pec-fin, immunohistochemistry) PMID:25490391
- her13: (Pharyngula:Prim-5, RNA in situ)
- riox2: (Segmentation:14-19 somites, RNA in situ)
- fgfr4: (Larval:Protruding-mouth, RNA in situ) PMID:25478689; (Larval:Protruding-mouth, RNA in situ) PMID:23850987; 3 more
- sox3: (Segmentation:14-19 somites, RNA in situ); (Larval:Day 5, RNA in situ); 6 more
- idh2: (Pharyngula:Prim-25, RNA in situ) PMID:25778530
- drd4-rs (dopamine receptor D4 related sequence): (Larval:Day 5, RNA in situ) PMID:16764679
- efna5b: (Segmentation:26+ somites, RNA in situ); (Hatching:Long-pec, RNA in situ); 6 more
- trpc7a: (Hatching:Long-pec, RNA in situ) PMID:24038627; (Larval:Protruding-mouth, RNA in situ) PMID:24038627
- penka: (Larval:Day 4, RNA in situ) PMID:18985751; (Pharyngula:High-pec, RNA in situ); 1 more
- kiss1ra: (Adult, RT-PCR) PMID:18509165
- dph2: (Segmentation:14-19 somites, RNA in situ); (Pharyngula:Prim-5, RNA in situ)
- efna2a: (Pharyngula:Prim-25, RNA in situ); (Pharyngula:Prim-15, RNA in situ); 4 more
- zic2a: (Pharyngula:Prim-25, RNA in situ); (Larval:Day 5, RNA in situ) PMID:27539857; 9 more
- crestin: (Hatching:Long-pec, RNA in situ) PMID:20529560; (Pharyngula:Prim-5, RNA in situ) PMID:23422196
- sb:cb846 (sb:cb846): (Segmentation:14-19 somites, RNA in situ)
- sb:cb11: (Segmentation:14-19 somites, RNA in situ)
- ndst3 (N-deacetylase/N-sulfotransferase (heparan glucosaminyl) 3): (Segmentation:14-19 somites, RNA in situ) PMID:36503154; (Segmentation:14-19 somites, RNA in situ) PMID:25767878
- im:7160147: (Segmentation:26+ somites, RNA in situ); (Segmentation:20-25 somites, RNA in situ); 6 more
- LOC101883808: (Pharyngula:Prim-5, RNA in situ) PMID:33820883; (Segmentation:14-19 somites, RNA in situ) PMID:33820883
- impdh2: (Segmentation:14-19 somites, RNA in situ)
- ccdc85cb: (Pharyngula:High-pec, RNA in situ); (Hatching:Long-pec, RNA in situ)
- puf60a: (Pharyngula:Prim-25, RNA in situ)
- gap43: (Pharyngula:Prim-25, RNA in situ) PMID:14660549; (Pharyngula:Prim-5, RNA in situ) PMID:18599366; 1 more
- dagla: (Hatching:Long-pec, RNA in situ) PMID:18378465
- hdac8: (Hatching:Long-pec, RNA in situ) PMID:30239720; (Pharyngula:Prim-5, RNA in situ) PMID:30239720
- tfap2a: (Larval:Protruding-mouth, RNA in situ); (Larval:Day 5, RNA in situ); 5 more
- notch1b: (Pharyngula:Prim-5, RNA in situ) PMID:29276941
- fmr1: (Hatching:Long-pec, RNA in situ) PMID:34388204; (Larval:Day 4, RNA in situ) PMID:34388204
- ldlrb: (Adult, RNA in situ) PMID:39551948
- fmnl2b (formin like 2b): (Pharyngula:Prim-5, RNA in situ) PMID:23072729; (Hatching:Long-pec, RNA in situ) PMID:23072729
- met: (Hatching:Long-pec, RNA in situ); (Segmentation:20-25 somites, RNA in situ); 5 more
- znf703: (Pharyngula:High-pec, RNA in situ); (Segmentation:26+ somites, RNA in situ); 6 more
- khdrbs3: (Pharyngula:Prim-5, RNA in situ) PMID:29354154; (Larval:Protruding-mouth, RNA in situ) PMID:29354154
- fign: (Pharyngula:Prim-25, RNA in situ) PMID:33069857; (Pharyngula:Prim-5, RNA in situ) PMID:33069857
- lima1a (LIM domain and actin binding 1a): (Pharyngula:Prim-5, RNA in situ) PMID:26572123; (Pharyngula:Prim-15, RNA in situ); 3 more
- raraa: (Larval:Protruding-mouth, RNA in situ)
- lrig1: (Segmentation:14-19 somites, RNA in situ)
- tenm4: (Pharyngula:Prim-5, RNA in situ) PMID:30914911; (Segmentation:10-13 somites, RNA in situ) PMID:10495292; 1 more
- appb (amyloid beta precursor protein b): (Pharyngula:Prim-5, RNA in situ) PMID:32576936; (Pharyngula:Prim-5, RNA in situ) PMID:11862463; 1 more
- rorab: (Hatching:Long-pec, RNA in situ); (Larval:Protruding-mouth, RNA in situ); 4 more
- slc6a1b: (Segmentation:14-19 somites, RNA in situ); (Pharyngula:Prim-25, RNA in situ); 3 more
- rfx4: (Pharyngula:Prim-5, RNA in situ); (Segmentation:20-25 somites, RNA in situ) PMID:29243319
- galnt9: (Larval:Protruding-mouth, RNA in situ) PMID:25026003; (Pharyngula:Prim-5, RNA in situ) PMID:25026003; 1 more
- smad3b: (Pharyngula:Prim-5, RNA in situ) PMID:29522173; (Pharyngula:Prim-5, RNA in situ) PMID:12112463
- dmxl2: (Pharyngula:High-pec, RNA in situ); (Hatching:Long-pec, RNA in situ)
- npffr1l3: (Adult, RT-PCR) PMID:33485851
- kiss1rb: (Adult, RT-PCR) PMID:18509165
- rfx2: (Segmentation:26+ somites, RNA in situ); (Segmentation:20-25 somites, RNA in situ); 1 more
- sb:cb1042: (Segmentation:20-25 somites, RNA in situ); (Pharyngula:Prim-5, RNA in situ); 1 more
- metrnla: (Pharyngula:Prim-15, RNA in situ); (Pharyngula:Prim-25, RNA in situ)
- adcyap1b: (Larval:Protruding-mouth, RNA in situ) PMID:19166982; (Pharyngula:High-pec, RNA in situ); 6 more
- kita: (Hatching:Pec-fin, immunohistochemistry) PMID:25490391
- gfra2a: (Hatching:Long-pec, RNA in situ) PMID:14660438
- nme3 (NME/NM23 nucleoside diphosphate kinase 3): (Pharyngula:Prim-5, RNA in situ) PMID:21394481
- bsk146: (Pharyngula:Prim-25, RNA in situ) PMID:16403448; (Larval:Day 4, RNA in situ) PMID:16403448; 3 more
- tpbg1b: (Pharyngula:Prim-5, RNA in situ); (Segmentation:20-25 somites, RNA in situ); 6 more
- sall2: (Pharyngula:High-pec, RNA in situ); (Hatching:Long-pec, RNA in situ); 2 more
- ar: (Pharyngula:Prim-5, RNA in situ) PMID:18816841
- oprm1: (Pharyngula:Prim-5, RNA in situ) PMID:18082336
- kera: (Hatching:Long-pec, RNA in situ) PMID:17965408
- naa80: (Pharyngula:Prim-5, RNA in situ) PMID:39384430
- fosb: (Hatching:Long-pec, RNA in situ) PMID:36077499
- gli2a: (Pharyngula:Prim-5, RNA in situ) PMID:15614761; (Pharyngula:Prim-5, RNA in situ) PMID:20122919
- hdlbpb: (Pharyngula:Prim-25, RNA in situ); (Hatching:Long-pec, RNA in situ)
- ccng1: (Pharyngula:Prim-25, RNA in situ); (Pharyngula:Prim-15, RNA in situ); 2 more
- stmn1a: (Segmentation:14-19 somites, RNA in situ)
- erbb4b: (Hatching:Long-pec, RNA in situ) PMID:30165106; (Larval:Protruding-mouth, RNA in situ) PMID:30165106; 1 more
- fgfr1a: (Segmentation:14-19 somites, RNA in situ); (Pharyngula:Prim-15, RNA in situ); 10 more
- ascl1a: (Segmentation:20-25 somites, RNA in situ) PMID:7813774; (Pharyngula:Prim-5, RNA in situ) PMID:10357894; 8 more
- limk2: (Pharyngula:Prim-5, RNA in situ) PMID:17300993; (Larval:Day 4, RNA in situ) PMID:17300993
- hif1an: (Segmentation:14-19 somites, RNA in situ)
- mtr (5-methyltetrahydrofolate-homocysteine methyltransferase): (Pharyngula:Prim-5, RNA in situ); (Segmentation:20-25 somites, RNA in situ); 2 more
- lars1b (leucyl-tRNA synthetase 1b): (Segmentation:14-19 somites, RNA in situ)
- ppan: (Segmentation:14-19 somites, RNA in situ)
- ywhaz: (Segmentation:14-19 somites, RNA in situ) PMID:17127101
- camk2n2b: (Pharyngula:Prim-25, RNA in situ); (Larval:Day 5, RNA in situ); 8 more
- nol4lb: (Segmentation:26+ somites, RNA in situ) PMID:26934290
- wnt11: (Segmentation:14-19 somites, RNA in situ); (Pharyngula:Prim-25, RNA in situ); 7 more
- gabra5: (Larval:Day 5, RNA in situ) PMID:33737538
- ca16b: (Hatching:Long-pec, RNA in situ)
- ralbp1: (Segmentation:14-19 somites, RNA in situ)
- sh2b1: (Pharyngula:Prim-5, RNA in situ) PMID:40915553; (Larval:Day 4, RNA in situ) PMID:40915553; 3 more
- kcnt1a (potassium sodium-activated channel subfamily T member 1a): (Larval:Protruding-mouth, RNA in situ) PMID:33728688
- her15.1: (Adult, RNA in situ) PMID:19646228
- si:ch211-170d8.2: (Segmentation:14-19 somites, RNA in situ)
- gnav1: (Pharyngula:Prim-5, RNA in situ) PMID:38727814
- sh2b3 (SH2B adaptor protein 3): (Hatching:Long-pec, RNA in situ) PMID:40915553; (Larval:Day 5, RNA in situ) PMID:40915553; 3 more
- bcl11bb: (Larval:Day 4, RNA in situ) PMID:19559469
- eif4ebp3l: (Segmentation:14-19 somites, RNA in situ)
- myl2b: (Pharyngula:Prim-5, RNA in situ) PMID:29738878
- ctsf: (Segmentation:26+ somites, RNA in situ); (Segmentation:20-25 somites, RNA in situ); 1 more
- gnl3: (Pharyngula:Prim-5, RNA in situ)

Identifier: ZFA:0000128
Synonyms: mesencephalon
Parent terms: is a anatomical entity; is a multi-tissue structure; part of brain
Child terms with annotated genes: tectal ventricle (32); tegmentum (713); optic tectum (1431); torus longitudinalis (97); torus semicircularis (73); midbrain nucleus (73); region of the nucleus of the medial longitudinal fascicle (2); ventro-caudal cluster (21)
